GO term: placental growth factor receptor activity
Species: Macaca mulatta
Database: Gene Ontology annotations
Description: Combining with placental growth factor (PlGF) receptor ligand and transmitting the signal across the plasma membrane to initiate a change in cell activity.
Identifier: GO:0036332
Synonyms: placental growth factor-activated receptor activity; PlGF-activated receptor activity
Parent terms: is a transmembrane receptor protein tyrosine kinase activity
Aspect: molecular function
Evidence codes: IEA electronic annotation

Genes annotated directly (1):
- FLT1 (fms related receptor tyrosine kinase 1): enables, IEA
